Organism: Mus musculus
Source: miEAA, miRPathDB GO Biological process mature

microRNAs (5):
- mmu-miR-196a-5p
- mmu-miR-222-3p
- mmu-miR-331-5p
- mmu-miR-206-3p
- mmu-miR-196b-5p

microRNA set: ribosome biogenesis
